Organism: Homo sapiens
Source: CellMarker 2.0
Tissue: Liver
Condition: Hepatocellular Cancer

Marker genes (5):
- AFP (alpha fetoprotein): review (PMID 31954487)
- EPCAM (epithelial cell adhesion molecule): review (PMID 31195064)
- IGF2 (insulin like growth factor 2): review (PMID 31954487)
- KRT19 (keratin 19): reported as CK19; experiment (PMID 30598371); review (PMID 31954487)
- PROM1 (prominin 1): reported as CD133; experiment (PMID 30598371); review (PMID 31195064)

Cell type: Progenitor cell, Liver, Hepatocellular Cancer
Cell Ontology: CL:0011026
Papers: Comprehensive molecular and immunological characterization of hepatocellular carcinoma. EBioMedicine 2019 (PMID 30598371) | Molecular and histological correlations in liver cancer. Journal of hepatology 2019 (PMID 31195064) | Advances in molecular classification and precision oncology in hepatocellular carcinoma. Journal of hepatology 2020 (PMID 31954487)
